# L-methionine salvage

Organism: Bos taurus
Source: Gene Ontology annotations
Aspect: biological process
Evidence codes: IBA biological aspect of ancestor; IEA electronic annotation

Any process that generates L-methionine from derivatives of it, without de novo synthesis.

Genes annotated directly (3):
- BHMT (betaine--homocysteine S-methyltransferase): involved in, IBA
- BHMT2 (betaine--homocysteine S-methyltransferase 2): involved in, IBA; IEA
- MTR (5-methyltetrahydrofolate-homocysteine methyltransferase): involved in, IEA

Identifier: GO:0071267
Parent terms: is a amino acid salvage; is a L-methionine biosynthetic process
